# glutaminyl-tRNA synthase (glutamine-hydrolyzing) activity

Organism: Pseudomonas aeruginosa PAO1
Source: Gene Ontology annotations
Aspect: molecular function
Evidence codes: IBA biological aspect of ancestor; IEA electronic annotation

Catalysis of the reaction: L-glutamine + glutamyl-tRNA(Gln) + ATP = L-glutamate + glutaminyl-tRNA(Gln) + phosphate + ADP.

Genes annotated directly (3):
- gatA (aspartyl/glutamyl-tRNA amidotransferase subunit A): enables, IEA
- gatB (aspartyl/glutamyl-tRNA amidotransferase subunit B): contributes to, IBA | enables, IEA
- gatC (aspartyl/glutamyl-tRNA amidotransferase subunit C): enables, IEA

Identifier: GO:0050567
Parent terms: is a carbon-nitrogen ligase activity, with glutamine as amido-N-donor; is a catalytic activity, acting on a tRNA
